FBXO30
Homo sapiens, Harmonizome dataset Pathway Commons Protein-Protein Interactions

F-box protein 30. This gene encodes a member of the F-box protein family which is characterized by an approximately 40 amino acid motif, the F-box. The F-box proteins constitute one of the four subunits of the ubiquitin protein ligase complex called SCFs (SKP1-cullin-F-box), which function in phosphorylation-dependent ubiquitination. The F-box proteins are divided into 3 classes: Fbws containing WD-40 domains, Fbls containing leucine-rich repeats, and Fbxs containing either different protein-protein interaction modules or no recognizable motifs. The protein encoded by this gene belongs to the Fbxs class and it is upregulated in nasopharyngeal carcinoma. [provided by RefSeq, Jul 2008] (NCBI Entrez Gene Database, 84085)

Link: http://www.ncbi.nlm.nih.gov/gene/84085
Set type: interacting protein
Association: protein-protein associations from low-throughput or high-throughput protein-protein interaction data
Measurement: association by data aggregation

Genes (69):
ACVR1, AGGF1, AMBRA1, APC, ARB2A, CIZ1, CREB3L2, CTTNBP2NL, CUL1, DCAF7, DEFA1, DYNC1H1, DYNC1I2, DYNC1LI1, DYNC1LI2, DYNC2I1, DYNC2I2, DYNLL1, DYNLL2, DYNLRB1, ELAVL1, EML3, FBXO38, GLCCI1, GPHN,
HDAC2, HMMR, IFFO2, KANK1, KANK2, KDM1A, KNSTRN, LTF, MASTL, MOB4, MORC3, MPO, MTPAP, NEDD8, NEK9, PDCD10, PIGR, PIP, PPP2CA, PPP2CB, PPP2R1A, PRKAR2A, RCOR1, RCOR3, SACK1D,
SKP1, SMAD1, SMAD4, SMURF1, SPAG5, STK25, STRIP1, STRN, STRN3, STRN4, TLK1, TLK2, TP53BP1, TRPS1, UBC, ZMYM2, ZMYM3, ZMYM4, ZNF609
